# late recombination nodule

Organism: Canis lupus familiaris
Source: Gene Ontology annotations
Aspect: cellular component
Evidence codes: IEA electronic annotation

An electron dense structure that is associated with meiotic chromosomes in pachytene during meiosis I.

Genes annotated directly (1):
- MLH1 (mutL homolog 1): located in, IEA

Identifier: GO:0005715
Parent terms: is a recombination nodule
